microRNA set: fasciculation of sensory neuron axon (GO:0097155)
Species: Mus musculus
Database: miEAA, GO Annotations indirect mature

microRNAs (20):
mmu-miR-466d-5p, mmu-miR-466i-5p, mmu-miR-329-3p, mmu-miR-27b-3p, mmu-miR-181a-5p, mmu-miR-30e-5p, mmu-miR-362-3p, mmu-miR-149-5p, mmu-miR-466k, mmu-let-7b-5p, mmu-miR-466o-3p, mmu-miR-466m-3p, mmu-miR-466f-3p, mmu-miR-673-5p, mmu-miR-672-5p, mmu-miR-694, mmu-miR-872-5p, mmu-miR-466l-5p, mmu-miR-27a-3p, mmu-miR-466i-3p
